Transcription factor: DUX4 (double homeobox 4)
Species: Homo sapiens
Database: ChEA3 tissue library, breast
Content: genes co-expressed with the factor in samples of this tissue

Co-expressed genes (300):
OR5M12P, OR2G6, PRLHR, ABT1P1, KRTAP23-1, OR2W5, PIK3R5, IPPKP1, TBC1D3P6, OR9G9, RP11-359P18.8, SPATA3, DNAJC19P2, OR6C3, RP11-64C12.9, POU5F1P2, GEMIN2P1, DUX4L12, TRMT112P7, RP11-31H15.2, EEF1DP8, ASCL5, RP11-357G3.1, RFKP1, GS1-388B5.5,
CSTP1, RP11-368M16.5, RP11-85L21.5, AHCYP4, VGLL2, AC092568.1, AP000350.7, RP11-260A9.1, H2ACP1, RP11-453D16.1, SLC47A1P1, OR1L8, FMO8P, COX11P1, RP11-34H11.3, ZFYVE9P2, SRIP1, RP11-5P18.11, RP11-314A15.2, OR13C6P, AP000457.2, RP11-468E2.6, LRRC14, IGHVII-31-1, RPS12P27,
RP5-1025A1.2, PDX1, RP11-876N24.1, NPFF, SNX18P27, CRIPTOP7, UBA52P5, MTCO2P24, CEACAMP3, OR7G1, IGHVII-30-1, AZIN2, TMEM247, SAPCD2P2, MARK2P14, EEF1GP7, CCKAR, RP11-332G1.1, OR10G3, CDK2AP2P2, OR1M4P, RP11-793H13.10, IGLV3-30, UBQLN4P1, THAP7,
RP11-261B23.1, ITGB7, CTD-2509G16.1, HAND1, RP4-657M3.2, PAWRP1, GGN, MTND1P26, CHCHD2P8, RP11-59K5.1, GJD3, H2AZP1, AC006499.3, POM121L14P, IGLCOR22-2, GS1-388B5.4, TREHP1, SALL4P5, RP11-326L9.2, TNP1, RP11-218C23.1, SPHKAP, CCR9, HTR6, TRBVB,
RP11-73M18.11, RPS2P28, RP11-123G9.1, RP11-467D10.2, RP11-438F14.10, OR2S1P, KLHL18, SLC22A2, OR2G2, WI2-2334D6.1, HCRTR1, PCDHA2, SPMIP10, RP5-879K22.1, Z84721.4, FRMD1, ZDHHC19, MAF, RP11-340I6.4, BUB1B-PAK6, ANHX, RP11-812E19.5, REG3A, RP11-379K17.2, RSPO3,
RP1-31B8.1, MTCO1P51, MYBBP1A, IFNWP2, MYH7, NIPA2P5, ENTR1P2, PEX16, SLC35G4, CDRT15P1, ANKRD54P1, RP11-467H10.1, RP11-670N15.2, RP11-74M13.6, KLK1, CH17-248H7.3, SPATA31D2P, CROCCP1, DAZAP2P1, CIMAP2, RP11-677O4.4, CHRNA6, CAPNS1P1, SMARCD1, LL0XNC01-116E7.1,
ATP6V1G1P3, OR2W4P, RPL7P43, CTF1, DND1P1, MTND4P1, ITLN2, AC104389.32, GLULP6, SLC6A21P, AC018641.7, IQCF5, RHBDL3, HIRAP1, RP11-259G18.1, OR8J3, RPL7AP65, BCRP4, TUBA3GP, RP1-28C20.1, GUCY2F, RP11-613F7.1, CTBP2P6, PCDHA12, FAM182B,
RP11-93I21.2, RP11-12A20.7, PCDHA9, RP5-1119A7.11, CAP1P2, MAST4, OR4G1P, RP11-100G15.7, RP5-1121H13.1, RBM17P2, RP11-3M1.3, VDAC2P3, RP5-837I24.1, BTG1P1, CLEC4M, ELFN1, C5orf52, OGFOD2, MUL1, RP11-536C10.12, RP3-407E4.4, RP11-764I5.1, HMGN2P35, SAPCD2P4, AC005014.5,
RP1-172N19.4, NIFKP9, DRC2, NAGPA, LCE1E, GRIN3A, RP11-368M16.9, AC004069.1, RP11-22N12.2, CHCHD2P4, CCL3P1, NUP210P2, PCDHA8, THRAP3P1, SGCZ, RPL35AP19, LCN9, STX1B, RP11-958J22.2, IFT70A, NPM1P2, IGLC6, TNIP2, RP1-137F1.3, RP11-286N22.8,
RP11-123N4.4, RP11-548K12.3, LL0XNC01-221F2.2, PMPCAP1, NMRK2, PRDM12, RP11-385N17.3, CENPUP1, MTCO2P33, GRID2, THEMIS3P, GPR79P, TCEA1P3, CD1B, ZNF513, KATNBL1P1, RP11-85D18.1, RP11-471N19.1, RP11-707O23.5, PRKAG3, FAM90A20, TMCO5B, MACROD2, KCNIP3, ZNF585A,
RP11-96J15.1, GPS2P2, DUSP2, LUC7L, SYNE3, TOB2, KRTAP10-3, SMAD7, GPR137C, TRIM15, SLC35E1P1, MYNN, RP11-146E23.2, LA16C-60G3.7, PABPN1L, RP11-30M20.1, AC027612.4, SLC45A1, RP11-1E11.2, IGKV1OR2-1, SCMH1, RP11-613H2.1, IGLV3-32, TMEM202, MTND2P4,
CTD-2192J16.20, RPL5P33, AC006022.4, LL0YNC03-29C1.1, AP001258.5, RP11-294C11.5, OR5C1, SNRPCP11, DUX4L25, PDCD1, YJU2, ANKRD30BP3, AC092646.1, PTH, FRMPD1, RASGEF1A, OTOP1, CARD9, RP11-449I17.9, ZNF490, LPAR2, PRLH, RP11-536C10.11, H2BC14, KLHL22
